Compounds and their targets, Probes & Drugs
Organism: Homo sapiens
Each line gives the genes, then the name.

EGFR (covalent; cellular pActivity 7.15) -> PD137080
EGFR (covalent; cellular pActivity 7.18) -> PD137076
EGFR (covalent; cellular pActivity 7.31) -> PD137058
EGFR (covalent; cellular pActivity 7.38) -> PD138468
EGFR (covalent; cellular pActivity 7.61) -> PD138467
EGFR (covalent; cellular pActivity 7.8) -> PD137054
EGFR (covalent; cellular pActivity 7.89) -> PD137074
EGFR (covalent; cellular pActivity 8.0) -> PD137070
EGFR (inhibitor) -> rezivertinib
EGFR (inhibitor) -> Befotertinib
EGFR (inhibitor) -> STX-241
EGFR (inhibitor, modulator; biochemical pActivity 9.3; drug target); ERBB2 (inhibitor; biochemical pActivity 8.52); ERBB4 (inhibitor; biochemical pActivity 9.1) -> ALLITINIB
EGFR (inhibitor; biochemical pActivity 10.6; cellular pActivity 10.6) -> BPIQ-I
EGFR (inhibitor; biochemical pActivity 5.65) -> GI261590A
EGFR (inhibitor; biochemical pActivity 6.09); ERBB2 (biochemical pActivity 7.85) -> GSK969786A
EGFR (inhibitor; biochemical pActivity 6.11); TTN (inhibitor; biochemical pActivity 6.52) -> GW284372X
EGFR (inhibitor; biochemical pActivity 6.22); TESK2 (inhibitor; biochemical pActivity 5.74); ERBB2 (biochemical pActivity 7.52) -> GW633459A
EGFR (inhibitor; biochemical pActivity 6.24); ERBB2 (inhibitor; biochemical pActivity 7.89) -> zongertinib
EGFR (inhibitor; biochemical pActivity 6.35); MAP3K12 (inhibitor; biochemical pActivity 5.89); PIK3CD (inhibitor; biochemical pActivity 6.98) -> GW424170
EGFR (inhibitor; biochemical pActivity 6.56) -> GSK259178A
EGFR (inhibitor; biochemical pActivity 6.57); ERBB2 (inhibitor; biochemical pActivity 7.54) -> BI-4142
EGFR (inhibitor; biochemical pActivity 6.61); ERBB2 (biochemical pActivity 7.66) -> GW616030X
EGFR (inhibitor; biochemical pActivity 6.83); ERBB2 (biochemical pActivity 7.28); NQO1 (inhibitor; biochemical pActivity 5.65) -> GW807930X
EGFR (inhibitor; biochemical pActivity 6.9); RIPK2 (inhibitor; biochemical pActivity 6.95) -> GW281179X
EGFR (inhibitor; biochemical pActivity 7.08); ERBB2 (biochemical pActivity 5.89) -> PD076670
EGFR (inhibitor; biochemical pActivity 7.09; cellular pActivity 7.5); BTK (inhibitor; biochemical pActivity 8.54) -> sunvozertinib
EGFR (inhibitor; biochemical pActivity 7.32) -> DBPR112
EGFR (inhibitor; biochemical pActivity 7.43); CD274 (biochemical pActivity 5.75); PDCD1 (biochemical pActivity 5.75) -> EP26
EGFR (inhibitor; biochemical pActivity 7.47); ERBB2 (biochemical pActivity 7.58) -> GW458787A
EGFR (inhibitor; biochemical pActivity 7.51; drug target); FLT3 (inhibitor; biochemical pActivity 7.26) -> ruserontinib
EGFR (inhibitor; biochemical pActivity 7.54); BRAF (inhibitor; biochemical pActivity 7.49; drug target); ARAF (inhibitor; biochemical pActivity 8.25) -> lifirafenib
EGFR (inhibitor; biochemical pActivity 7.6) -> EGFR-IN-76
EGFR (inhibitor; biochemical pActivity 7.6); ERBB2 (biochemical pActivity 8.0) -> PD076747
EGFR (inhibitor; biochemical pActivity 7.63) -> C34 [Zhu et al., 2023]
EGFR (inhibitor; biochemical pActivity 7.68); ERBB4 (biochemical pActivity 5.12) -> EGFR inhibitor
EGFR (inhibitor; biochemical pActivity 7.71) -> compound 52 [PMID: 36749735]
EGFR (inhibitor; biochemical pActivity 7.72) -> EGFR-IN-70
EGFR (inhibitor; biochemical pActivity 7.81); ERBB2 (biochemical pActivity 7.55) -> GW569716
EGFR (inhibitor; biochemical pActivity 7.82; cellular pActivity 8.31) -> tigozertinib
EGFR (inhibitor; biochemical pActivity 7.89; cellular pActivity 8.18; drug target); ERBB2 (inhibitor; biochemical pActivity 7.42; cellular pActivity 8.04); BTK (covalent; biochemical pActivity 7.5) -> pyrotinib
